Compound: PD091249
Species: Homo sapiens
Database: Probes & Drugs

Targets (4):
- OPRD1 (opioid receptor delta 1): cellular pActivity 6.43
- OPRM1 (opioid receptor mu 1): cellular pActivity 6.95
- OPRK1 (opioid receptor kappa 1): cellular pActivity 7.54
- OPRL1 (opioid related nociceptin receptor 1): cellular pActivity 9.3
